regulation of protein depolymerization
Homo sapiens, miEAA, miRPathDB GO Biological process mature

microRNAs (9):
hsa-miR-130a-3p, hsa-miR-130b-3p, hsa-miR-145-5p, hsa-miR-27a-3p, hsa-miR-301a-3p, hsa-miR-301b-3p, hsa-miR-3666, hsa-miR-4295, hsa-miR-454-3p
